Gene set: TAF2
Organism: Homo sapiens
Source: Harmonizome dataset Hub Proteins Protein-Protein Interactions
Set type: hub protein
Association: protein-hub protein associations from aggregated protein-protein interaction data
Measurement: association by data aggregation
TAF2 RNA polymerase II, TATA box binding protein (TBP)-associated factor, 150kDa. Initiation of transcription by RNA polymerase II requires the activities of more than 70 polypeptides. The protein that coordinates these activities is transcription factor IID (TFIID), which binds to the core promoter to position the polymerase properly, serves as the scaffold for assembly of the remainder of the transcription complex, and acts as a channel for regulatory signals. TFIID is composed of the TATA-binding protein (TBP) and a group of evolutionarily conserved proteins known as TBP-associated factors or TAFs. TAFs may participate in basal transcription, serve as coactivators, function in promoter recognition or modify general transcription factors (GTFs) to facilitate complex assembly and transcription initiation. This gene encodes one of the larger subunits of TFIID that is stably associated with the TFIID complex. It contributes to interactions at and downstream of the transcription initiation site, interactions that help determine transcription complex response to activators. [provided by RefSeq, Jul 2008] (NCBI Entrez Gene Database, 6873)
Link: http://www.ncbi.nlm.nih.gov/gene/6873

Genes (89):
- DHX15 (DEAH-box helicase 15)
- ORC4 (origin recognition complex subunit 4)
- RUVBL1 (RuvB like AAA ATPase 1)
- TAF5 (TATA-box binding protein associated factor 5)
- CDC123 (cell division cycle 123)
- EBP (EBP cholestenol delta-isomerase)
- APOBEC3H (apolipoprotein B mRNA editing enzyme catalytic subunit 3H)
- KAT2A (lysine acetyltransferase 2A)
- RBPJ (recombination signal binding protein for immunoglobulin kappa J region)
- HIRA (histone cell cycle regulator)
- GPT (glutamic--pyruvic transaminase)
- HGH1 (HGH1 cochaperone)
- ZPR1 (ZPR1 zinc finger)
- USP7 (ubiquitin specific peptidase 7)
- CNOT2 (CCR4-NOT transcription complex subunit 2)
- GSK3B (glycogen synthase kinase 3 beta)
- MOB1A (MOB kinase activator 1A)
- PLCG1 (phospholipase C gamma 1)
- NABP1 (nucleic acid binding protein 1)
- RPS6KA3 (ribosomal protein S6 kinase A3)
- GPT2 (glutamic--pyruvic transaminase 2)
- GAMT (guanidinoacetate N-methyltransferase)
- ORC2 (origin recognition complex subunit 2)
- SRF (serum response factor)
- COX8A (cytochrome c oxidase subunit 8A)
- TAF2 (TATA-box binding protein associated factor 2)
- RNF20 (ring finger protein 20)
- NCR1 (natural cytotoxicity triggering receptor 1)
- SEH1L (SEH1 like nucleoporin)
- CDK1 (cyclin dependent kinase 1)
- BRF1 (BRF1 general transcription factor IIIB subunit)
- BST1 (bone marrow stromal cell antigen 1)
- PTPRJ (protein tyrosine phosphatase receptor type J)
- TAF7 (TATA-box binding protein associated factor 7)
- SOD2 (superoxide dismutase 2)
- ORC6 (origin recognition complex subunit 6)
- TAF8 (TATA-box binding protein associated factor 8)
- TAF1 (TATA-box binding protein associated factor 1)
- DDI1 (DDI proteasomal shuttling factor 1)
- TRPC3 (transient receptor potential cation channel subfamily C member 3)
- COX5B (cytochrome c oxidase subunit 5B)
- CDK9 (cyclin dependent kinase 9)
- WDR18 (WD repeat domain 18)
- HMGB2 (high mobility group box 2)
- NQO1 (NAD(P)H quinone dehydrogenase 1)
- PRODH2 (proline dehydrogenase 2)
- FLI1 (Fli-1 proto-oncogene, ETS transcription factor)
- PYCR1 (pyrroline-5-carboxylate reductase 1)
- SCN4A (sodium voltage-gated channel alpha subunit 4)
- MAS1 (MAS1 proto-oncogene, G protein-coupled receptor)
- WDHD1 (WD repeat and HMG-box DNA binding protein 1)
- KMT2D (lysine methyltransferase 2D)
- RAD17 (RAD17 checkpoint clamp loader component)
- COX5A (cytochrome c oxidase subunit 5A)
- SLC12A2 (solute carrier family 12 member 2)
- EXOSC7 (exosome component 7)
- TAF11 (TATA-box binding protein associated factor 11)
- CSNK2A2 (casein kinase 2 alpha 2)
- SNRPD2 (small nuclear ribonucleoprotein D2 polypeptide)
- CDC16 (cell division cycle 16)
- ELP6 (elongator acetyltransferase complex subunit 6)
- KDM5B (lysine demethylase 5B)
- TAF6 (TATA-box binding protein associated factor 6)
- TAF10 (TATA-box binding protein associated factor 10)
- TAF4 (TATA-box binding protein associated factor 4)
- TAF12 (TATA-box binding protein associated factor 12)
- TAF9 (TATA-box binding protein associated factor 9)
- TBCE (tubulin folding cofactor E)
- TDP1 (tyrosyl-DNA phosphodiesterase 1)
- DGUOK (deoxyguanosine kinase)
- TBP (TATA-box binding protein)
- CCNK (cyclin K)
- TEAD2 (TEA domain transcription factor 2)
- EFEMP2 (EGF-like fibulin extracellular matrix protein 2)
- TAF13 (TATA-box binding protein associated factor 13)
- DSCC1 (DNA replication and sister chromatid cohesion 1)
- SUDS3 (SIN3A corepressor complex component SDS3)
- PCM1 (pericentriolar material 1)
- BECN1 (beclin 1)
- ERBB2 (erb-b2 receptor tyrosine kinase 2)
- IBA57 (iron-sulfur cluster assembly factor IBA57)
- NSMCE2 (NSE2 SUMO ligase component of SMC5/6 complex)
- SLC6A12 (solute carrier family 6 member 12)
- MAML2 (mastermind like transcriptional coactivator 2)
- VAC14 (VAC14 component of PIKFYVE complex)
- ZHX2 (zinc fingers and homeoboxes 2)
- CKS1B (CDC28 protein kinase regulatory subunit 1B)
- GSC2 (goosecoid homeobox 2)
- MAPK14 (mitogen-activated protein kinase 14)
